Neural cells, Brain
Lumbricus terrestris, singleCellBase

Subtypes: Neurons
Papers: Genome and single-cell RNA-sequencing of the earthworm Eisenia andrei identifies cellular mechanisms underlying regeneration
Tissue: Brain

Markers, PMID 32461609 (3):
AHNAK, NBAS, NF70
